epithelial cell morphogenesis
Homo sapiens, Harmonizome dataset GO Biological Process Annotations 2023

The change in form that occurs when an epithelial cell progresses from its initial formation to its mature state. (Gene Ontology, GO_0003382)

Link: http://amigo.geneontology.org/amigo/term/GO_0003382
Set type: biological process
Association: gene-biological process associations from curated gene annotations
Measurement: association by literature curation

Genes (13):
- POF1B (POF1B actin binding protein)
- RILPL1 (Rab interacting lysosomal protein like 1)
- RILPL2 (Rab interacting lysosomal protein like 2)
- PKHD1 (PKHD1 ciliary IPT domain containing fibrocystin/polyductin)
- STC1 (stanniocalcin 1)
- CLDN3 (claudin 3)
- MET (MET proto-oncogene, receptor tyrosine kinase)
- SIPA1L3 (signal induced proliferation associated 1 like 3)
- RAB25 (RAB25, member RAS oncogene family)
- GRHL2 (grainyhead like transcription factor 2)
- CCDC88C (coiled-coil and HOOK domain protein 88C)
- DACT2 (dishevelled binding antagonist of beta catenin 2)
- SIPA1 (signal-induced proliferation-associated 1)
